chemotaxis
Macaca mulatta, Gene Ontology annotations

The directed movement of a motile cell or organism, or the directed growth of a cell guided by a specific chemical concentration gradient. Movement may be towards a higher concentration (positive chemotaxis) or towards a lower concentration (negative chemotaxis).

Identifier: GO:0006935
Synonyms: taxis in response to chemical stimulus
Parent terms: is a taxis; part of response to chemical
Child terms with annotated genes: positive chemotaxis (26); negative chemotaxis (36); cell chemotaxis (170)
Aspect: biological process
Evidence codes: IBA biological aspect of ancestor; IEA electronic annotation; ISS sequence or structural similarity

Genes annotated directly (5):
- DEFB4 (b-defensin2-like): involved in, ISS
- CXCL10 (C-X-C motif chemokine ligand 10): involved in, IEA; ISS
- CCL3 (chemokine (C-C motif) ligand 3): involved in, ISS
- C5 (complement C5): involved in, IBA; IEA
- CMKLR1 (chemerin chemokine-like receptor 1): involved in, IBA; IEA

Genes annotated directly: involved in, IEA (49):
KIT, PF4, PF4V1, PROK2, CXCL13, CCR7, ACKR4, CXCL1, CCR3, CXCR4, CXCL11, CXCL8, C5AR2, CXCL6, CXCR3, CCR5, C5AR1, CCR9, PTGDR2, NCKAP1L, CX3CL1, CXCL9, CCR6, XCR1, ACKR3,
CXCR2, CCL21, ACKR2, CCR2, CCL1, LOC701946, CCR8, LOC703390, C3AR1, CX3CR1, S1PR1, CCR10, CCR1, CXCL16, CXCR5, CXCR6, CXCR1, CCRL2, CXCL12, PPBP, LOC100424064, PTAFR, CCR4, CXCL3

Genes annotated directly: involved in, IBA (5):
- FER (FER tyrosine kinase)
- FES (FES proto-oncogene, tyrosine kinase)
- LOC100425237 (eosinophil cationic protein)
- RAC2 (Rac family small GTPase 2)
- RNASE3 (ribonuclease, RNase A family, 3)

Further genes annotated to more specific terms (172):
A0A1D5QGH4, A0A5F8A3D7, ADGRE2, AGTR1, ALOX5, ANGPT1, ANXA1, APOA1, ARHGEF16, ARRB2, AZU1, BCAR1, BIN2, C3, CALCA, CCL11, CCL13, CCL14, CCL15, CCL16, CCL17, CCL18, CCL19, CCL2, CCL20,
CCL22, CCL23, CCL24, CCL25, CCL26, CCL27, CCL28, CCL4L1, CCL5, CCL7, CCL8, CCN3, CD300H, CH25H, CORO1A, CORO1B, CORO1C, CTSG, CXADR, CXCL14, CXCL17, CYP7B1, DEFB114, DEFB130B, DOCK4,
DPEP1, EDN2, EDN3, EDNRB, EGR3, ELMO1, ELMO2, ELMO3, EPHA2, EPHB1, FFAR2, FGF10, FGF7, FLT1, GAB1, GAS6, GBF1, GNA14, GPR183, GPR25, GPR35, HBEGF, HGF, HMGB2, HOXB9,
HSD3B7, IL17RC, ITGAV, ITGB2, ITGB3, JAML, LEF1, LGALS3, LOC100423131, LOC100423954, LOC100426537, LOC100430627, LOC114673087, LOC114675435, LOC114676064, LOC114680396, LOC693962, LOC694235, LOC707363, LOC714514, LOC721200, LOC723314, MDK, MET, MSMP,
NINJ1, NR4A1, NRG1, NRG3, NRP1, NTN1, PARVA, PDGFA, PDGFB, PDGFRA, PDGFRB, PGF, PIK3CA, PIKFYVE, PIP5K1A, PLCB2, PLEC, PLXNA3, PLXNA4, PPIA, PPIB, PRKCD, PRKCQ, PTN, PTPRJ,
PTPRO, RAB13, RAC1, RAC3, RHOA, RHOG, ROBO1, S100A8, S100A9, SBDS, SCG2, SEMA3A, SEMA3B, SEMA3C, SEMA3D, SEMA3E, SEMA3F, SEMA3G, SEMA4A, SEMA4B, SEMA4C, SEMA4D, SEMA4F, SEMA4G, SEMA5A,
SEMA5B, SEMA6A, SEMA6B, SEMA6C, SEMA6D, SEMA7A, SLC12A2, SLIT1, SLIT2, SLIT3, SYK, TAFA4, TNFSF11, TREM1, TRPM4, UNC5C, VEGFA, VEGFB, VEGFC, VEGFD, WNT5A, XCL1
